# L-aspartate transmembrane transport (GO:0070778)

Organism: Homo sapiens
Source: miEAA, GO Annotations indirect mature

microRNAs (79):
- hsa-miR-1237-3p
- hsa-miR-1248
- hsa-miR-1255a
- hsa-miR-1255b-5p
- hsa-miR-1273h-5p
- hsa-miR-1324
- hsa-miR-149-3p
- hsa-miR-15a-3p
- hsa-miR-186-5p
- hsa-miR-1908-5p
- hsa-miR-1910-5p
- hsa-miR-200c-3p
- hsa-miR-204-5p
- hsa-miR-211-5p
- hsa-miR-2113
- hsa-miR-24-3p
- hsa-miR-30a-3p
- hsa-miR-30b-3p
- hsa-miR-30c-1-3p
- hsa-miR-30c-2-3p
- hsa-miR-30d-3p
- hsa-miR-30e-3p
- hsa-miR-31-5p
- hsa-miR-3122
- hsa-miR-3176
- hsa-miR-3190-5p
- hsa-miR-335-5p
- hsa-miR-3689a-3p
- hsa-miR-3689b-3p
- hsa-miR-3689c
- hsa-miR-383-3p
- hsa-miR-3913-5p
- hsa-miR-3922-3p
- hsa-miR-4284
- hsa-miR-4287
- hsa-miR-4469
- hsa-miR-450a-1-3p
- hsa-miR-455-3p
- hsa-miR-4641
- hsa-miR-4659a-3p
- hsa-miR-4659b-3p
- hsa-miR-4685-3p
- hsa-miR-4713-5p
- hsa-miR-4728-5p
- hsa-miR-4743-5p
- hsa-miR-497-3p
- hsa-miR-500a-5p
- hsa-miR-501-5p
- hsa-miR-5010-3p
- hsa-miR-548as-3p
- hsa-miR-5586-5p
- hsa-miR-564
- hsa-miR-629-3p
- hsa-miR-6512-3p
- hsa-miR-6513-5p
- hsa-miR-652-5p
- hsa-miR-663a
- hsa-miR-6720-5p
- hsa-miR-6744-5p
- hsa-miR-6776-3p
- hsa-miR-6779-5p
- hsa-miR-6780a-5p
- hsa-miR-6785-5p
- hsa-miR-6787-5p
- hsa-miR-6788-5p
- hsa-miR-6799-5p
- hsa-miR-6832-3p
- hsa-miR-6835-3p
- hsa-miR-6849-3p
- hsa-miR-6867-3p
- hsa-miR-6868-3p
- hsa-miR-6875-3p
- hsa-miR-6883-5p
- hsa-miR-7106-5p
- hsa-miR-7113-3p
- hsa-miR-758-3p
- hsa-miR-7977
- hsa-miR-887-5p
- hsa-miR-96-5p
